Gene set: PMC5865158-41467 2018 3618 MOESM5 ESM.xlsx-Sheet1-List Of Up-Regulated Genes In HTA Data ADCC Vs P815
Species: Homo sapiens
Database: Enrichr library Rummagene signatures
Study: PMC5865158
Set type: gene sets mined from supplementary tables of open-access papers
Resource: https://rummagene.com/

Labelled up (63):
BCL2A1, CCL18, CCL3, CCL3L1, CCL3L3, CCR7, CD160, CD69, CD72, CRTAM, CSF2, CTNNA1, CXCL9, EGR1, EGR2, ENO1, GBE1, GPI, GPR183, GTSF1, H3C13, H3C14, H3C15, H3C2, HAVCR2,
HILPDA, IGF2R, IKZF2, IL21R, IL2RA, IRF4, KDM6B, LYZ, MFSD2A, MKI67, NFAT5, NFKBIA, NR4A3, OR14J1, OSBPL3, PAM, PGAM1, PGAM4, PKM, PLCG2, PPME1, PRDX1, PTPRB, RILPL2, RSAD2,
SCD, SDC4, SERPINB9, SLC43A3, ST8SIA6, TLR3, TNF, TNFRSF9, TOP2A, TPI1, TSPAN7, TXN, TYMS
